homoserine O-acetyltransferase activity
Aspergillus nidulans FGSC A4, Gene Ontology annotations

Catalysis of the reaction: L-homoserine + acetyl-CoA = O-acetyl-L-homoserine + CoA.

Identifier: GO:0004414
Parent terms: is a O-acetyltransferase activity
Aspect: molecular function
Evidence codes: IBA biological aspect of ancestor; IEA electronic annotation; ISS sequence or structural similarity

Genes annotated directly (1):
- metE: enables, IBA; IEA; ISS
